Organism: Mus musculus
Source: Mouse Genome Informatics, Mammalian Phenotype annotations of single-gene genotypes

Genes whose perturbation gives this phenotype (6):
- Ptch1 (patched 1): Ptch1<dl>/Ptch1<dl> PMID:23897749; Ptch1<dl>/Ptch1<tm1Mps> PMID:23897749
- Gli3 (GLI-Kruppel family member GLI3): Gli3<Xt-J>/Gli3<Xt-J> PMID:20570969
- Lmna (lamin A): Lmna<Dhe>/Lmna<+> PMID:20376364
- Fgfr3 (fibroblast growth factor receptor 3): Fgfr3<tm1.1Aomw>/Fgfr3<+> PMID:19086028
- Mbtd1 (mbt domain containing 1): Mbtd1<tm1Homy>/Mbtd1<tm1Homy> PMID:21252303
- Mmp2 (matrix metallopeptidase 2): Mmp2<tm1Ito>/Mmp2<tm1Ito> PMID:17400654

Further genes annotated to more specific terms (2):
Ednra, Ibsp

Phenotype: abnormal lambdoid suture morphology
any structural anomaly of the dense, fibrous connective tissue joint between the superior border of the occipital bone and the posterior borders of the right and left parietal bones
Identifier: MP:0003841
Synonyms: abnormal lambdoidal suture morphology; abnormal occipital suture morphology; abnormal occipitoparietal suture morphology
Parent terms: is a abnormal cranial suture morphology
Child terms with annotated genes: wide lambdoid suture (2); lambdoid suture sclerosis (1)
